# nucleotide-activated protein kinase complex

Organism: Gallus gallus
Source: Gene Ontology annotations
Aspect: cellular component
Evidence codes: IBA biological aspect of ancestor; IEA electronic annotation

A protein complex that possesses nucleotide-dependent protein kinase activity. The nucleotide can be AMP (in S. pombe and human) or ADP (in S. cerevisiae).

Genes annotated directly (7):
- PRKAB1 (protein kinase AMP-activated non-catalytic subunit beta 1): part of, IBA
- PRKAA2 (protein kinase AMP-activated catalytic subunit alpha 2): part of, IEA
- PRKAG2 (protein kinase AMP-activated non-catalytic subunit gamma 2): part of, IBA; IEA
- PRKAR1A (protein kinase cAMP-dependent type I regulatory subunit alpha): part of, IEA
- SESN2 (sestrin 2): colocalizes with, IEA
- PRKAR2A (protein kinase cAMP-dependent type II regulatory subunit alpha): part of, IEA
- PRKAG1 (protein kinase AMP-activated non-catalytic subunit gamma 1): part of, IBA; IEA

Identifier: GO:0031588
Parent terms: is a intracellular protein-containing complex; is a protein kinase complex
